Disease: autosomal recessive spinocerebellar ataxia 34
Species: Rattus norvegicus
Database: Rat Genome Database disease ontology annotations
Description: An autosomal recessive cerebellar ataxia that has material basis in homozygous mutation in the CA8 gene on chromosome 8q12.1.
Identifier: DOID:0070558
Synonyms: CAMRQ3; CAMRQ syndrome 3; cerebellar ataxia and mental retardation with or without quadrupedal locomotion 3; cerebellar ataxia, impaired intellectual development, and dysequilibrium syndrome 3; CEREBELLAR ATAXIA, INTELLECTUAL DISABILITY, AND DYSEQUILIBRIUM SYNDROME 3; cerebellar ataxia, mental retardation, and disequilibrium syndrome 3
Parent terms: is a autosomal recessive cerebellar ataxia; is a cerebellar ataxia, impaired intellectual development, and dysequilibrium syndrome
Evidence codes: ISO sequence orthology; ISS sequence or structural similarity

Genes annotated directly (1):
- Ca8 (carbonic anhydrase 8): ISO from CTD; ISO from OMIM; ISO from ClinVar PMID:25741868; 1 more
